# respiratory burst after phagocytosis

Organism: Sus scrofa
Source: Gene Ontology annotations
Aspect: biological process
Evidence codes: IEA electronic annotation

A phase of elevated metabolic activity, during which oxygen consumption increases, that occurs in neutrophils, monocytes, and macrophages shortly after phagocytosing material. An enhanced uptake of oxygen leads to the production, by an NADH dependent system, of hydrogen peroxide (H2O2), superoxide anions and hydroxyl radicals, which play a part in microbiocidal activity.

Genes annotated directly (1):
- TREM2 (triggering receptor expressed on myeloid cells 2): involved in, IEA

Identifier: GO:0045728
Synonyms: metabolic burst after phagocytosis; oxidative burst after phagocytosis
Parent terms: is a respiratory burst involved in defense response
